GO term: RNA polymerase II C-terminal domain phosphoserine binding
Species: Schizosaccharomyces pombe
Database: Gene Ontology annotations
Description: Binding to phosphorylated serine residues in the C-terminal domain of RNA polymerase II.
Identifier: GO:1990269
Synonyms: RNA Pol II C-terminal domain phosphoserine binding; RNAP II C-terminal domain phosphoserine binding
Parent terms: is a phosphoserine residue binding; is a RNA polymerase II C-terminal domain binding
Aspect: molecular function
Evidence codes: IBA biological aspect of ancestor

Genes annotated directly (2):
- prf1 (RNA polymerase II-associated Paf1 complex protein): enables, IBA
- leo1 (RNA polymerase II-associated Paf1 complex protein Leo1): enables, IBA
